Gene set: Mitotic Prophase
Species: Homo sapiens
Database: Harmonizome dataset Reactome Pathways 2014
Description: The cell cycle phase which is the first stage of M phase of mitosis and during which chromosomes condense and the two daughter centrioles and their asters migrate toward the poles of the cell. (Gene Ontology, GO_0000088)
Link: http://www.reactome.org/PathwayBrowser/#/R-HSA-68875
Set type: pathway

Genes (106):
AAAS ARPP19 BANF1 BLZF1 CCNB1 CCNB2 CDK1 CNEP1R1 CTDNEP1 EMD ENSA GOLGA2 GORASP1 GORASP2 H2AB1 H2AC14 H2AC18 H2AC20 H2AC4 H2AC6 H2AC7 H2AX H2AZ1 H2BC1 H2BC11
H2BC12 H2BC12L H2BC13 H2BC14 H2BC15 H2BC17 H2BC21 H2BC26 H2BC3 H2BC4 H2BC5 H2BC9 H3-3A H3-4 H3C1 H3C15 H4C1 KMT5A LEMD2 LEMD3 LMNA LMNB1 LPIN1 LPIN2 LPIN3
MAPK1 MAPK3 MASTL MCPH1 NCAPD3 NCAPG2 NCAPH2 NEK6 NEK7 NEK9 NUP107 NUP133 NUP153 NUP155 NUP160 NUP188 NUP205 NUP210 NUP214 NUP35 NUP37 NUP42 NUP43 NUP50 NUP54
NUP58 NUP62 NUP85 NUP88 NUP93 NUP98 PHF8 PLK1 POM121 PPP2CA PPP2CB PPP2R1A PPP2R1B PPP2R2D PRKCA PRKCB RAB1A RAB1B RAB2A RAE1 RANBP2 RB1 SEH1L SET SMC2
SMC4 TMPO TPR USO1 VRK1 VRK2
